photoresponse recovery
Canis lupus familiaris, Gene Ontology annotations

The processes required for a photoreceptor to recover, following light activation, so that it can respond to a subsequent light stimulus. Photoreceptor recovery requires the shutoff of active participants in the phototransduction cascade, including the visual pigment and downstream signal transducers.

Identifier: GO:0036368
Parent terms: is a response to light stimulus
Aspect: biological process
Evidence codes: IEA electronic annotation

Genes annotated directly (1):
- SLC24A4 (solute carrier family 24 member 4): involved in, IEA
